# CSNK1A1 (casein kinase 1 alpha 1)

Organism: Homo sapiens
Source: KEA3, Cheng.KSIN library
Content: kinase-substrate interactions compiled by Cheng and colleagues

Substrates (39):
RHOB YWHAZ CARD11 BACE1 CDK5 TP53 APC ASAP3 IFNAR1 ECE1 NFAT5 MDM2 FADD CTPS2 ATF1 CTTN FOXO1 PRKN YWHAQ TARDBP SLC4A1 CREB1 HNRNPC NFATC3 PHLPP1
DEPTOR LGALS3 GNA12 FOXG1 MDM4 CDC25A EIF6 VHL SNCA KCNIP3 CTNNB1 PLG LRP6 CDH1
